NSC-111847
Homo sapiens, DGIdb

Targets (5):
- L3MBTL1 (L3MBTL histone methyl-lysine binding protein 1): DTC
- BAZ2B (bromodomain adjacent to zinc finger domain 2B): DTC
- MAPT (microtubule associated protein tau): DTC
- EHMT2 (euchromatic histone lysine methyltransferase 2): DTC
- KDM4E (lysine demethylase 4E): DTC
